GO term: NADH pyrophosphatase activity
Species: Danio rerio
Database: Gene Ontology annotations
Description: Catalysis of the reaction: NADH + H2O = AMP + NMNH + 2 H+.
Identifier: GO:0035529
Synonyms: NADH diphosphatase activity; NADH pyrophosphohydrolase activity
Parent terms: is a dinucleotide phosphatase activity
Aspect: molecular function
Evidence codes: IBA biological aspect of ancestor; IEA electronic annotation; ISS sequence or structural similarity

Genes annotated directly (2):
- flad1 (flavin adenine dinucleotide synthetase 1): enables, ISS; IEA
- nudt17 (nudix (nucleoside diphosphate linked moiety X)-type motif 17): enables, IBA
